Phenotype: normal cellular response to gamma radiation
Species: Schizosaccharomyces pombe
Database: PomBase single-locus phenotype annotations
Description: A cellular response phenotype observed in the vegetative growth phase of the life cycle in which the cellular response to gamma radiation is normal (i.e. indistinguishable from wild type).
Identifier: FYPO:0001925
Synonyms: normal cellular response to gamma radiation during vegetative growth; normal sensitivity to gamma radiation
Parent terms: is a normal cellular response to stress during vegetative growth

Genes whose perturbation gives this phenotype (8):
- gad8 (serine/threonine protein kinase (AGC family) Gad8): gad8delta (deletion, cell growth assay) PMID:23703609
- hst4 (histone deacetylase, Sirtuin family, NAD-dependent Hst4): hst4delta (deletion, cell growth assay) PMID:18344406
- rgp1 (protein sat1): rgp1delta (deletion, cell growth assay) PMID:23703609
- ric1 (Rab-specific(Ryh1/Ypt6) Ric1-Rgp1 guanyl-nucleotide exchange factor subunit Ric1/Sat4): ric1delta (deletion, cell growth assay) PMID:23703609
- ryh1 (Rab family GTPase Ryh1): ryh1delta (deletion, cell growth assay) PMID:23703609
- sin1 (MAP kinase-interacting protein Sin1): sin1delta (deletion, cell growth assay) PMID:23703609
- ste20 (target of rapamycin complex 2 subunit ste20): ste20delta (deletion, cell growth assay) PMID:23703609
- tor1 (TORC2 serine/threonine protein kinase Tor1): tor1delta (deletion, cell growth assay) PMID:23703609
